Organism: Pseudomonas aeruginosa PAO1
Source: Gene Ontology annotations
Aspect: biological process
Evidence codes: IEA electronic annotation

Genes annotated directly (1):
- PA0118 (hypothetical protein): involved in, IEA

GO term: naphthalene catabolic process
The chemical reactions and pathways resulting in the breakdown of naphthalene.
Identifier: GO:1901170
Synonyms: naphthalene breakdown; naphthalene catabolism; naphthalene degradation
Parent terms: is a hydrocarbon catabolic process
